Organism: Aspergillus nidulans FGSC A4
Source: Gene Ontology annotations
Aspect: molecular function
Evidence codes: IBA biological aspect of ancestor; IEA electronic annotation

Genes annotated directly (1):
- ANIA_04402 (porin): enables, IBA; IEA

Further genes annotated to more specific terms (3):
ANIA_02308, ANIA_06909, ANIA_02251

GO term: voltage-gated monoatomic anion channel activity
Enables the transmembrane transfer of an anion by a voltage-gated channel. An anion is a negatively charged ion. A voltage-gated channel is a channel whose open state is dependent on the voltage across the membrane in which it is embedded.
Identifier: GO:0008308
Parent terms: is a voltage-gated monoatomic ion channel activity; is a monoatomic anion channel activity
Child terms with annotated genes: voltage-gated chloride channel activity (3)
